Organism: Homo sapiens
Source: DisGeNET, all sources
Class: Finding

Score 0.1 to 0.3 (21):
CAV3, CHRNA1, CHRNB1, CHRND, CHRNE, COL13A1, HINT1, LRP4, MUSK, NEB, RAPSN, SCN4A, STIM1, VCP, DYSF, LDB3, KLHL9, FBXO38, AK9, DOK7, AGRN

Disease: Weakness of the intrinsic hand muscles
UMLS: C1834536
